positive regulation of RNA polymerase II transcription preinitiation complex assembly (GO:0045899)
Rattus norvegicus, miEAA, GO Annotations indirect mature

microRNAs (5):
rno-miR-181a-5p, rno-miR-30a-5p, rno-miR-30b-5p, rno-miR-30c-5p, rno-miR-34a-5p
